PMC3102668-pone.0019774.s021.xls-LR5 Vs LR4-down Regulation-Human Gene
Homo sapiens, Enrichr library Rummagene signatures

Study: PMC3102668
Set type: gene sets mined from supplementary tables of open-access papers
Resource: https://rummagene.com/

Labelled down (17):
PSMB5 DDOST MEF2C QDPR HSP90AB1 MMP2 RPL14 DCN ATP6V1G1 RXRG NCSTN GMPR2 STMN1 CDKN1A LDHB HSP90AB3P ACTN2
